# trkb

Organism: Homo sapiens
Source: Harmonizome dataset GeneRIF Biological Term Annotations
Set type: biological term
Association: gene-biological term associations from literature-supported statements describing functions of genes
Measurement: association by literature curation

Genes (36):
- EGFR (epidermal growth factor receptor)
- DLG4 (discs large MAGUK scaffold protein 4)
- BDNF (brain derived neurotrophic factor)
- VEGFA (vascular endothelial growth factor A)
- RUNX3 (RUNX family transcription factor 3)
- NTRK3 (neurotrophic receptor tyrosine kinase 3)
- NEUROD1 (neuronal differentiation 1)
- NGFR (nerve growth factor receptor)
- TCF3 (transcription factor 3)
- LIMK1 (LIM domain kinase 1)
- TRIM29 (tripartite motif containing 29)
- PDGFRB (platelet derived growth factor receptor beta)
- NTRK2 (neurotrophic receptor tyrosine kinase 2)
- RET (ret proto-oncogene)
- NTRK1 (neurotrophic receptor tyrosine kinase 1)
- NGF (nerve growth factor)
- ITGB5 (integrin subunit beta 5)
- NFKBIA (NFKB inhibitor alpha)
- PTPN1 (protein tyrosine phosphatase non-receptor type 1)
- SORL1 (sortilin related receptor 1)
- NTF3 (neurotrophin 3)
- MAP3K10 (mitogen-activated protein kinase kinase kinase 10)
- MUC16 (mucin 16, cell surface associated)
- HTT (huntingtin)
- NCAM1 (neural cell adhesion molecule 1)
- MAPK3 (mitogen-activated protein kinase 3)
- MAPK1 (mitogen-activated protein kinase 1)
- LGALS1 (galectin 1)
- CYLD (CYLD lysine 63 deubiquitinase)
- NTF4 (neurotrophin 4)
- SHC4 (SHC adaptor protein 4)
- NSFL1C (NSFL1 cofactor)
- MIR200C (microRNA 200c)
- MAPK8IP3 (mitogen-activated protein kinase 8 interacting protein 3)
- MIR190A (microRNA 190a)
- KCNJ9 (potassium inwardly rectifying channel subfamily J member 9)
